Set: positive regulation of protein phosphorylation (GO:0001934)
Species: Danio rerio
Database: FishEnrichr library GO Biological Process GeneRIF Predicted zscore
Set type: genes predicted for the term from their co-expression with genes already linked to it

Genes (70):
cdh5, tgfb3, vdac2, kmt2a, ptmab, klf6a, nppa, cdh2, myo18ab, ackr3b, nme2b.1, pmelb, s1pr1, maptb, ep300a, tlr3, uqcrb, dtnba, sppl3, mdka, aqp1a.1, gsk3ba, cyp26b1, dusp6, kdrl,
inppl1a, chd5, cav1, rpl22l1, bmp10, flt4, cavin1b, fabp7a, rhoab, naca, wnk1b, heg1, fus, atp6v0ca, epas1b, tspan36, hey2, tpm4a, nmu, acvrl1, eomesa, rab11a, mmp14b, smad1, tnnt2a,
msrb3, mcamb, akt2, kcnh6a, gna12a, nppb, slc4a4a, arhgap1, aqp8a.1, gja1b, pgk1, chd8, rock2a, csnk1da, rpl36, hspb7, zeb1b, zbtb4, hspb11, id3
